# HP_ABNORMAL_CELLULAR_PHENOTYPE

Organism: Homo sapiens
Source: MSigDB 2026.2.Hs, Human Phenotype Ontology

Abnormal cellular phenotype. An anomaly of cellular morphology or physiology. []

Members (767):
CASQ1 ICOS STING1 LEP MRPS25 TPM2 MMP1 TLR8 LRPPRC NUBPL FANCA PIGT MAD2L2 ZEB2 PPM1B FLVCR1 DOLK OPA1 MCM10 LIG1 NDUFS8 TTC19 TNFRSF11B FH KRT14
AGK RFX5 PIGK PET100 ATP6AP2 CHEK1 BOLA3 COX4I1 PUS1 MGAT2 NDUFAF5 ZP2 FANCG KPNA7 RHAG HLA-DQA1 UMPS ICOSLG B2M TSFM UQCC3 SPIB NSMCE3 SDHD ESCO2
FASLG PMFBP1 RFXANK PTCRA HADH DDB2 MUC5B PIK3CD DNAJC30 RAC2 MT-TH FBXO43 JAK3 NDUFS7 GATM NDUFAF2 NBN BCL10 TOP2B SLC3A1 LEPR SIK3 SAMD9L GFM1 CD28
PDHB AP3B1 CD81 BCS1L MTRFR BUB1B SHH NEFL IRF5 NDUFA10 MT-TW IRF4 PABPN1 PIK3CA UBE2T HLA-DQB1 ITGAV FANCI NOP10 ADAM17 TIMM50 SLX4 CD27 TIMMDC1 SLC34A1
ZMPSTE24 ELANE SASH3 EARS2 PATL2 ZNF808 TCN2 TUBB8 SLC25A4 SMO SLF2 CLN8 CARS1 UFD1 C1QBP AKT1 ARSA ELAC2 TIMM8A GBA1 TFAM ERCC2 IGHM ACD KLHL41
FANCC ALG14 TFRC NDUFB7 CPT2 SPPL2A FAAP100 TINF2 CA2 AK2 NLRP7 DGCR2 MPV17 TRAF7 ERCC6 MT-TE MALT1 NRAS TRMT5 PDGFB ORAI1 PMM2 PSMB4 COA5 CD55
IL21 CD40LG IRF2BP2 PNPT1 UQCRH NPC1 WAS MYSM1 RAG1 PTPRC ERCC5 MAP3K14 MRPS16 MT-ND4L PDP1 NDUFA2 NFS1 GNPTAB IRF8 CTPS1 RBM8A RTEL1 DOCK8 IBA57 MECR
CD79A RPL3L DGUOK MS4A1 BRIP1 CARMIL2 DGCR8 EXTL3 TYMS CTBP1 NDUFA13 SFXN4 CD247 DCLRE1B ACADM CLCN7 AHDC1 MT-ND6 IARS2 EMD FAT4 ETFB CD320 MT-TL1 GNE
TTN MGME1 TNFRSF9 AIFM1 HMGCL LIG3 LAT CD3E PLVAP GPC3 VPS33A SEC61A1 MCCC1 SRP54 NCKAP1L HYOU1 SCN4A IRAK4 MT-TS1 PRF1 NAE1 BRCA1 ACTA1 STAT3 MYO18B
COX11 EXOC3L2 CIITA COA8 CDK4 NLRP2 MT-CO2 POLG2 TK2 IL12A ACADVL GP1BB KNSTRN SEL1L ATXN2 NLRC4 FCGR3A STAT6 XIAP ERCC4 GTF2E2 TXN2 IL7R GLRX5 MOGS
PTEN TBX1 IPO8 NDUFB11 TRAF3 FANCE LIG4 KLHDC8B POMP HLA-DRB1 TONSL FANCB COX18 STAT1 IFNGR1 PIGA MECP2 RAD50 DGCR6 TWNK FDXR ITPR3 MT-ATP6 CARD10 SCO2
CLN3 TET2 CAVIN1 HIRA REL PTCD3 SDHA MYH14 DMRT2 CSNK2A1 NDUFC2 MT-TL2 MRM2 NFKBIA MAN2B1 TARS1 IRF1 RAB27A CFL2 SH2D1A IL2RG TPP1 COMT CD70 TBK1
NDUFV1 AFG3L2 PIK3C2A ARPC5 NDUFA9 NDUFS3 ATP5F1D RREB1 IL21R GFM2 HNRNPA1 CCBE1 PANX1 CPLX1 FHL1 MRTFA POU2AF1 RMRP HGSNAT LMOD3 COA3 DPAGT1 MCOLN1 RNU4ATAC HELLS
CDC20 RCC1 BAP1 LYN ECHS1 COG6 FNIP1 CLN5 MRE11 TMEM70 RIPK1 MST1 MT-CYB POT1 HACD1 CCNO WEE2 CDK5 ALG2 TNPO3 DBR1 GNS CCND1 UQCRB IVNS1ABP
ERCC8 COPZ1 NDUFA11 PSTPIP1 DNAJC21 NELFA UVSSA PSMB8 KBTBD13 PDCD1 VPS45 TNFRSF11A GYG1 PGM3 MRPS23 HSD17B10 TERT NADK2 SFTPA2 PIGG SLC19A1 ADA STAT5B XPC TIMM22
DSG1 CDCA7 MSN TERC TNNT1 SLC39A8 TNFSF15 SEMA4D IGLL1 CHKB ITCH MTOR MCTS1 MT-ND5 TAFAZZIN KMT2D NSD2 CASP10 LYRM4 RRM2B TGFB1 TCF4 RFC4 PSAP MCM4
SKIC3 ATM CENATAC RACGAP1 RRM1 TARDBP NDUFA6 SDHB KLHL24 BLNK NAXD GATC NDUFB10 TOM1 ISCA2 LBR RNF31 ITK TNNI3 TNNT2 SUN5 IGKC CACNA1S LCP2 NLRP1
RC3H1 IL6R NDUFA1 GFER CISD2 NOTCH2NLC CASP8 RELB FLNA PEX6 CHCHD10 ZFP36L2 DLD NDUFAF4 DOCK2 FDX2 MVK PDHA1 TMEM126B SLC25A20 LAMTOR2 DRG1 CYP27A1 PLCG2 ADA2
KRT5 KCTD7 IFIH1 IL2RB ACAD8 POLG WRAP53 ZCCHC8 MMEL1 COA6 ETFA CRYAB TMEM185A WIPF1 DNM1L ISCU TPP2 TRNT1 SMARCAL1 KDM6A TNFRSF1B NDUFA8 DCLRE1C SMARCE1 PIK3CG
UHRF1 CD40 ZP1 LIAS GFPT1 SQSTM1 SLC25A10 NFKB1 DNMT1 SPI1 NLRP5 NDUFS2 NDUFAF1 DNA2 PYROXD1 COL7A1 NF2 STAT2 CNBP RAI1 MCPH1 MAN2B2 DSP PIGM RNU6ATAC
FANCL NDUFAF3 YARS2 BLM TRMU CDAN1 ERCC3 PALB2 IL12RB1 PIK3R1 SCARB2 IKBKB CTNNBL1 SLC39A4 CAMKMT RFWD3 MYD88 CARD11 IL17RA COX20 KIF23 SON CR2 TNFRSF13B SLC2A1
NFU1 NDUFS1 GPC4 CYBB ACTN2 RYR1 IL2RA SUFU SLC39A7 TCF3 SEC24C NDUFB3 MT-TS2 STIM1 MT-TQ BRCA2 ASAH1 MT-CO3 POLD1 FLT3LG MT-TN GTF2H5 KLHL40 IKZF2 LRRC8A
PNP PDHX LYRM7 PGAM2 RNF168 COX16 DNAJC5 LMNA SLC7A7 KY NKX2-5 PADI6 RAD51C AARS2 TRMT10C OCRL IL6ST FMR1 FOXP3 TYK2 ALG12 ADSS1 EPG5 NAXE XPA
ACAD9 TP53 RAG2 NDUFB8 KRT74 ATP5F1E GYS1 SLC5A6 DEF6 FOXRED1 RFXAP IGHG2 MIEF2 PET117 NDUFS4 SCO1 MAGT1 MRPS22 ZFTA PARN BCL11B CD3D CDSN MT-ND2 MYOT
PNPLA2 NDUFB9 POLE MT-ND1 NDUFA12 SUCLG1 MFF ZNF341 MDM4 HIBCH GJA1 NDUFAF6 MTHFD1 IKZF1 UNC45B FUS CBLB STX11 PEPD NSUN3 XRCC2 BTK MT-ND4 VARS2 NFKB2
ARHGEF1 FANCF RECQL4 CYC1 LRP5 CRLS1 EGFR CARD9 COQ4 SKIC2 CXCR4 QRSL1 MCCC2 ZBTB24 SYK VCP FBXL4 BACH2 DOCK11 ACTC1 SP110 TSC1 MTO1 NDUFS6 ATP5F1A
DNMT3B LETM1 MRPL39 NHEJ1 CD79B KARS1 SPG7 UQCC2 GUK1 UNG PTPMT1 FASTKD5 RARS2 ATPAF2 AICDA PREPL EHHADH TNFRSF13C RASGRP1 CD19 SLC22A5 SEC23B POLD3 OTULIN ZAP70
NFE2L2 JMJD1C MYH2 PRIM1 IKBKG SLC25A3 RYR3 CYBA CLN6 NDRG1 SH3KBP1 SMARCB1 FAS DLAT ESS2 TRIT1 SMPX FOXN1 MTFMT RPA1 PSMB9 COPG1 FANCD2 TLE6 AARS1
MT-TF MT-CO1 COX6A2 SLC25A13 RPL17 HADHA FANCM GPR35 ALPK3 TTC7A CARS2 SETX VCL MOS MPLKIP RNF113A ARVCF GATA3 ETFDH CTNS UNC13D TPM3 GTPBP3 TYMP SLC46A1
MB STXBP2 MRPL12 COXFA4 LCK MRPS14 CD3G MYPN LMOD2 NDUFAF8 SUCLA2 ATP6AP1 MYH7 SLC25A26 TOP3A ALB SFTPC FLNC TAMM41 GMPPB NARS2 ADAMTS3 FLAD1 CTLA4 RAD51
LRBA MT-ND3 FXN SPINK5 NEUROG3 OAS1 PRKCD TRIP13 GGPS1 COX5A COL1A1 TEFM KRT9 UQCRQ PEX5 NEB NDUFV2

Exact source: HP:0025354
